Gene set: Secretory cell - Skin
Species: Homo sapiens
Database: Enrichr library HuBMAP ASCTplusB augmented 2022
Set type: marker genes of a cell type
Resource: https://hubmapconsortium.github.io/ccf-asct-reporter/

Genes (101):
- MAPK11 (mitogen-activated protein kinase 11)
- TEAD3 (TEA domain transcription factor 3)
- JPH2 (junctophilin 2)
- PIP5K1C (phosphatidylinositol-4-phosphate 5-kinase type 1 gamma)
- IQSEC2 (IQ motif and Sec7 domain ArfGEF 2)
- KCTD17 (potassium channel tetramerization domain containing 17)
- PTPN23 (protein tyrosine phosphatase non-receptor type 23)
- NIBAN2 (niban apoptosis regulator 2)
- ZSWIM4 (zinc finger SWIM-type containing 4)
- SCAF1 (SR-related CTD associated factor 1)
- BCL9L (BCL9 like)
- FAM219A (family with sequence similarity 219 member A)
- TBKBP1 (TBK1 binding protein 1)
- C22orf23 (chromosome 22 open reading frame 23)
- SIX5 (SIX homeobox 5)
- MUC1 (mucin 1, cell surface associated)
- SELENON (selenoprotein N)
- MAPK3 (mitogen-activated protein kinase 3)
- CRAT (carnitine O-acetyltransferase)
- SLC9A1 (solute carrier family 9 member A1)
- HDAC7 (histone deacetylase 7)
- EHBP1L1 (EH domain binding protein 1 like 1)
- DLG4 (discs large MAGUK scaffold protein 4)
- AC138969.4
- CUEDC1 (CUE domain containing 1)
- ZNF512B (zinc finger protein 512B)
- SYVN1 (synoviolin 1)
- KRABD3 (KRAB domain containing 3)
- CCDC71 (coiled-coil domain containing 71)
- GLIS2 (GLIS family zinc finger 2)
- RP11-274B21.2
- NLGN2 (neuroligin 2)
- CTIF (cap binding complex dependent translation initiation factor)
- ZNF865 (zinc finger protein 865)
- EVI5L (ecotropic viral integration site 5 like)
- VAV2 (vav guanine nucleotide exchange factor 2)
- CNOT12 (CCR4-NOT transcription complex subunit 12)
- SBNO2 (strawberry notch homolog 2)
- CTSZ (cathepsin Z)
- RIPOR1 (RHO family interacting cell polarization regulator 1)
- EPHX1 (epoxide hydrolase 1)
- SPEG (striated muscle enriched protein kinase)
- ARHGEF25 (Rho guanine nucleotide exchange factor 25)
- MNT (MAX network transcriptional repressor)
- FOXP4 (forkhead box P4)
- MTSS2 (MTSS I-BAR domain containing 2)
- NUMBL (NUMB like endocytic adaptor protein)
- PLXNB3 (plexin B3)
- ZSWIM9 (zinc finger SWIM-type containing 9)
- BICRA (BRD4 interacting chromatin remodeling complex associated protein)
- CLSTN3 (calsyntenin 3)
- DMPK (DM1 protein kinase)
- SLC16A13 (solute carrier family 16 member 13)
- SYNGAP1 (synaptic Ras GTPase activating protein 1)
- NDST1 (N-deacetylase and N-sulfotransferase 1)
- FBRS (fibrosin)
- DAB2IP (DAB2 interacting protein)
- ARHGEF17 (Rho guanine nucleotide exchange factor 17)
- PRKACA (protein kinase cAMP-activated catalytic subunit alpha)
- ABCA2 (ATP binding cassette subfamily A member 2)
- C1RL (complement C1r subcomponent like)
- PRR12 (proline rich 12)
- PCGF2 (polycomb group ring finger 2)
- UNC5B (unc-5 netrin receptor B)
- VPS9D1 (VPS9 domain containing 1)
- RUSC2 (RUN and SH3 domain containing 2)
- CASKIN2 (CASK interacting protein 2)
- MICALL2 (MICAL like 2)
- SETD1A (SET domain containing 1A, histone lysine methyltransferase)
- CACNB1 (calcium voltage-gated channel auxiliary subunit beta 1)
- MLLT1 (MLLT1 super elongation complex subunit)
- RAB11FIP3 (RAB11 family interacting protein 3)
- ZBTB47 (zinc finger and BTB domain containing 47)
- MYPOP (Myb related transcription factor, partner of profilin)
- TNRC18 (trinucleotide repeat containing 18)
- TNS2 (tensin 2)
- PRX (periaxin)
- KDM6B (lysine demethylase 6B)
- PPP1R9B (protein phosphatase 1 regulatory subunit 9B)
- MAPKAPK2 (MAPK activated protein kinase 2)
- PITPNM2 (phosphatidylinositol transfer protein membrane associated 2)
- MAST2 (microtubule associated serine/threonine kinase 2)
- LRP5 (LDL receptor related protein 5)
- CCDC9 (coiled-coil domain containing 9)
- PBX2 (PBX homeobox 2)
- SYNPO (synaptopodin)
- KCTD11 (potassium channel tetramerization domain containing 11)
- ADAMTSL4 (ADAMTS like 4)
- NHERF2 (NHERF family PDZ scaffold protein 2)
- NACC1 (nucleus accumbens associated 1)
- NPDC1 (neural proliferation, differentiation and control 1)
- WIZ (WIZ zinc finger)
- CIC (capicua transcriptional repressor)
- BMP1 (bone morphogenetic protein 1)
- CAMTA2 (calmodulin binding transcription activator 2)
- A4GALT (alpha 1,4-galactosyltransferase (P1PK blood group))
- ATN1 (atrophin 1)
- THBS3 (thrombospondin 3)
- BCORL1 (BCL6 corepressor like 1)
- CHMP4B (charged multivesicular body protein 4B)
- CBLN3 (cerebellin 3 precursor)
